Set: Metatarsus Varus
Species: Homo sapiens
Database: Harmonizome dataset DisGeNET Gene-Disease Associations
Link: https://www.disgenet.org/browser/0/1/0/C4082169
Set type: disease
Association: gene-disease associations curated from genetic association studies
Measurement: genetic association by data aggregation from genome-wide association and other genetic association studies

Genes (40):
- ATRX (ATRX chromatin remodeler)
- B3GALT6 (beta-1,3-galactosyltransferase 6)
- B3GAT3 (beta-1,3-glucuronyltransferase 3)
- CHST3 (carbohydrate sulfotransferase 3)
- CPLX1 (complexin 1)
- CTBP1 (C-terminal binding protein 1)
- DDR2 (discoidin domain receptor tyrosine kinase 2)
- DHCR24 (24-dehydrocholesterol reductase)
- DHCR7 (7-dehydrocholesterol reductase)
- EP300 (EP300 lysine acetyltransferase)
- EZH2 (enhancer of zeste 2 polycomb repressive complex 2 subunit)
- FBN2 (fibrillin 2)
- FGFRL1 (fibroblast growth factor receptor like 1)
- FIG4 (FIG4 phosphoinositide 5-phosphatase)
- GLI3 (GLI family zinc finger 3)
- GUSB (glucuronidase beta)
- KIF1A (kinesin family member 1A)
- LETM1 (leucine zipper and EF-hand containing transmembrane protein 1)
- LIG4 (DNA ligase 4)
- MYH8 (myosin heavy chain 8)
- NSD2 (nuclear receptor binding SET domain protein 2)
- NSUN2 (NOP2/Sun RNA methyltransferase 2)
- PEX1 (peroxisomal biogenesis factor 1)
- PEX2 (peroxisomal biogenesis factor 2)
- PEX5 (peroxisomal biogenesis factor 5)
- PIEZO2 (piezo type mechanosensitive ion channel component 2)
- PTCH1 (patched 1)
- RAB23 (RAB23, member RAS oncogene family)
- RAB3GAP2 (RAB3 GTPase activating non-catalytic protein subunit 2)
- SH3PXD2B (SH3 and PX domains 2B)
- SKI (SKI proto-oncogene)
- SLC26A2 (solute carrier family 26 member 2)
- SLC35A2 (solute carrier family 35 member A2)
- TNNI2 (troponin I2, fast skeletal type)
- TNNT3 (troponin T3, fast skeletal type)
- TRPV4 (transient receptor potential cation channel subfamily V member 4)
- TUBB3 (tubulin beta 3 class III)
- UBE3B (ubiquitin protein ligase E3B)
- VAC14 (VAC14 component of PIKFYVE complex)
- ZBTB20 (zinc finger and BTB domain containing 20)
